# Pulmonary Hypertension, Hypoxia-Induced

Organism: Mus musculus
Source: Rat Genome Database disease ontology annotations
Evidence codes: IEP expression pattern; IMP mutant phenotype; ISO sequence orthology

Increased vascular resistance in the pulmonary circulation, secondary to hypoxia.

Genes annotated directly (20):
- Ptgis (prostaglandin I2 (prostacyclin) synthase): treatment, ISO PMID:12062720
- Hpgd (hydroxyprostaglandin dehydrogenase 15 (NAD)): ISO PMID:24657469
- Cyp1a1 (cytochrome P450, family 1, subfamily a, polypeptide 1): ISO PMID:33836606
- Egfr (epidermal growth factor receptor): treatment, ISO PMID:31264901
- Got1 (glutamic-oxaloacetic transaminase 1, soluble): ISO PMID:19823174
- Ahr (aryl-hydrocarbon receptor): treatment, ISO PMID:33836606
- Il6 (interleukin 6): ameliorates, ISO PMID:38602915
- Egln3 (egl-9 family hypoxia-inducible factor 3): ISO PMID:16761101
- Hsp90aa1 (heat shock protein 90, alpha (cytosolic), class A member 1): treatment, ISO PMID:38909785
- Nog (noggin): ISO PMID:25740156
- Pcna (proliferating cell nuclear antigen): ISO PMID:26485208
- Got2 (glutamatic-oxaloacetic transaminase 2, mitochondrial): ISO PMID:19823174
- Slc39a12 (solute carrier family 39 (zinc transporter), member 12): ISO PMID:26258299 | severity, ISO PMID:26258299
- Stat3 (signal transducer and activator of transcription 3): ISO PMID:38602915
- Ptprd (protein tyrosine phosphatase receptor type D): ISO PMID:35848503
- Mfn2 (mitofusin 2): ISO PMID:26485208
- Nos3 (nitric oxide synthase 3, endothelial cell): ISO PMID:9950873
- Sox17 (SRY (sex determining region Y)-box 17): IEP PMID:36919784 | exacerbates, IMP PMID:36205124; IMP PMID:36913491; IMP PMID:37066790
- Egln1 (egl-9 family hypoxia-inducible factor 1): ISO PMID:16761101
- G6pdx (glucose-6-phosphate dehydrogenase X-linked): treatment, ISO PMID:25063801

Identifier: DOID:9006166
Parent terms: is a pulmonary hypertension
